Phenotype: chemical compound accumulation: increased (sphingoid 1-phosphate)
Species: Saccharomyces cerevisiae S288C
Database: Saccharomyces Genome Database phenotype annotations
Parent terms: is a chemical compound accumulation: increased

Genes whose perturbation gives this phenotype (1):
- DPL1 (sphinganine-1-phosphate aldolase DPL1): null, classical genetics PMID:10329480
